# protein secretion

Organism: Mus musculus
Source: miEAA, miRPathDB GO Biological process mature

microRNAs (5):
- mmu-miR-151-3p
- mmu-miR-378a-3p
- mmu-miR-378b
- mmu-miR-463-3p
- mmu-miR-615-5p
